# positive regulation of gene expression

Organism: Candida parapsilosis CDC317
Source: Gene Ontology annotations
Aspect: biological process
Evidence codes: IEA electronic annotation

Any process that increases the frequency, rate or extent of gene expression. Gene expression is the process in which a gene's coding sequence is converted into a mature gene product (protein or RNA).

Genes annotated directly (1):
- IRE1 (bifunctional endoribonuclease/protein kinase): acts upstream of or within, IEA

Further genes annotated to more specific terms (5):
- CPAR2_103760 (serine/threonine protein kinase)
- TOR1 (phosphatidylinositol kinase-related protein kinase)
- CPAR2_600900 (uncharacterized protein)
- CPAR2_108750 (chromatin-remodeling ATPase)
- GCN5 (histone acetyltransferase)

Identifier: GO:0010628
Parent terms: is a regulation of gene expression; is a positive regulation of macromolecule biosynthetic process
Regulates: positively regulates gene expression
Child terms with annotated genes: positive regulation of RNA splicing (1); positive regulation of translation (1); positive regulation of gene expression, epigenetic (2); negative regulation of mRNA catabolic process (1)
